hsa-miR-4473
Homo sapiens, DIANA-TarBase v9

Targets supported by HITS-CLIP (60):
PPP5C SUDS3 PIKFYVE FRY MGA SYT1 SLC1A2 CDC42 SPEN ENSG00000251537 ZBTB20 IGF1R FAR1 ATXN1 ZNF462 PTPRK FBXO3 ENSG00000288637 KDM5C ZFP36L2 ACBD3 ZNF609 ZCCHC14 ETF1 CHD7
MTDH MBD5 NEXMIF XPO6 NWD2 TMCC1 DHX35 GMEB1 IKZF5 GNAQ TRIM16 NBEA FNDC3A PELP1 EIF4G2 ZNF281 PAN3 SPAST EAF1 ENSG00000289694 RBMXL1 SASH1 RNF145 AKAP11 RNF157
NFATC3 NCAM1 PHC2 RALGPS2 TRIM2 PAFAH1B1 RAD51D GPR137C KIDINS220 PRR3

Targets supported by HITS-CLIP, PAR-CLIP (1):
- PCNX1 (pecanex 1)

Targets supported by PAR-CLIP (4):
RENBP ITPRIP GLA FBXL3
